# EFM-192A

Organism: Homo sapiens
Source: Harmonizome dataset Sanger Dependency Map Cancer Cell Line Proteomics
Set type: cell line
Association: gene-cell line associations by differential expression of genes across cell lines
Measurement: protein expression by mass spectrometry

cell line derived from Breast Carcinoma Metastasis (Cell Model Passports, SIDM01002)

Higher abundance (100):
- YARS2 (tyrosyl-tRNA synthetase 2)
- MICAL1 (microtubule associated monooxygenase, calponin and LIM domain containing 1)
- ERGIC1 (endoplasmic reticulum-golgi intermediate compartment 1)
- EMC8 (ER membrane protein complex subunit 8)
- MIEN1 (migration and invasion enhancer 1)
- ARHGEF1 (Rho guanine nucleotide exchange factor 1)
- CCNK (cyclin K)
- CCDC71 (coiled-coil domain containing 71)
- HMGCR (3-hydroxy-3-methylglutaryl-CoA reductase)
- BLOC1S3 (biogenesis of lysosomal organelles complex 1 subunit 3)
- CALCOCO2 (calcium binding and coiled-coil domain 2)
- TEX264 (testis expressed 264, ER-phagy receptor)
- CA2 (carbonic anhydrase 2)
- LOC101928236 (uncharacterized LOC101928236)
- DHCR24 (24-dehydrocholesterol reductase)
- NBR1 (NBR1 autophagy cargo receptor)
- SEC16A (SEC16 homolog A, endoplasmic reticulum export factor)
- TMEM238 (transmembrane protein 238)
- DHCR7 (7-dehydrocholesterol reductase)
- GOLM1 (golgi membrane protein 1)
- WDR33 (WD repeat domain 33)
- OTUD7B (OTU deubiquitinase 7B)
- ITFG1 (integrin alpha FG-GAP repeat containing 1)
- MRPL3 (mitochondrial ribosomal protein L3)
- APPL1 (adaptor protein, phosphotyrosine interacting with PH domain and leucine zipper 1)
- WFS1 (wolframin ER transmembrane glycoprotein)
- SQLE (squalene epoxidase)
- EBAG9 (estrogen receptor binding site associated antigen 9)
- VPS45 (vacuolar protein sorting 45 homolog)
- PLPP6 (phospholipid phosphatase 6)
- EMC2 (ER membrane protein complex subunit 2)
- CCDC90B (coiled-coil domain containing 90B)
- CERS2 (ceramide synthase 2)
- MESTP1 (mesoderm specific transcript pseudogene 1)
- TMEM65 (transmembrane protein 65)
- PHF2 (PHD finger protein 2)
- FERMT2 (FERM domain containing kindlin 2)
- FAM91A1 (family with sequence similarity 91 member A1)
- DHRS1 (dehydrogenase/reductase 1)
- RAB5B (RAB5B, member RAS oncogene family)
- LUZP1 (leucine zipper protein 1)
- ABCD3 (ATP binding cassette subfamily D member 3)
- TSR1 (TSR1 ribosome maturation factor)
- MRI1 (methylthioribose-1-phosphate isomerase 1)
- HADH (hydroxyacyl-CoA dehydrogenase)
- PCCB (propionyl-CoA carboxylase subunit beta)
- PTRH2 (peptidyl-tRNA hydrolase 2)
- HELLS (helicase, lymphoid specific)
- TBCD (tubulin folding cofactor D)
- SIPA1 (signal-induced proliferation-associated 1)
- SPAG9 (sperm associated antigen 9)
- MARVELD2 (MARVEL domain containing 2)
- TATDN1 (TatD DNase domain containing 1)
- DHTKD1 (dehydrogenase E1 and transketolase domain containing 1)
- TADA1 (transcriptional adaptor 1)
- POLD1 (DNA polymerase delta 1, catalytic subunit)
- NR2C2 (nuclear receptor subfamily 2 group C member 2)
- ELAC2 (elaC ribonuclease Z 2)
- FAM8A1 (family with sequence similarity 8 member A1)
- MTOR (mechanistic target of rapamycin kinase)
- TTN (titin)
- ABHD11 (abhydrolase domain containing 11)
- USE1 (unconventional SNARE in the ER 1)
- FURIN (furin, paired basic amino acid cleaving enzyme)
- MAGEA4 (MAGE family member A4)
- NCALD (neurocalcin delta)
- STX16 (syntaxin 16)
- SPATS2 (spermatogenesis associated serine rich 2)
- RAB18 (RAB18, member RAS oncogene family)
- DECR1 (2,4-dienoyl-CoA reductase 1)
- KLC2 (kinesin light chain 2)
- DHX8 (DEAH-box helicase 8)
- FARP1 (FERM, ARH/RhoGEF and pleckstrin domain protein 1)
- MMS19 (MMS19 cytosolic iron-sulfur assembly component)
- ERBB2 (erb-b2 receptor tyrosine kinase 2)
- BUD13 (BUD13 spliceosome associated protein)
- REEP5 (receptor accessory protein 5)
- LZTFL1 (leucine zipper transcription factor like 1)
- THEM6 (thioesterase superfamily member 6)
- NELFB (negative elongation factor complex member B)
- NDUFB9 (NADH:ubiquinone oxidoreductase subunit B9)
- RNASEH2A (ribonuclease H2 subunit A)
- XYLT2 (xylosyltransferase 2)
- RMDN1 (regulator of microtubule dynamics 1)
- CSNK1D (casein kinase 1 delta)
- UBAC2 (UBA domain containing 2)
- PRADC1 (protease associated domain containing 1)
- LOC105376559
- CHMP7 (charged multivesicular body protein 7)
- CARS2 (cysteinyl-tRNA synthetase 2, mitochondrial)
- CIB1 (calcium and integrin binding 1)
- GLE1 (GLE1 RNA export mediator)
- RFX5 (regulatory factor X5)
- DERL1 (derlin 1)
- PCCA (propionyl-CoA carboxylase subunit alpha)
- GOLGB1 (golgin B1)
- ATAD2 (ATPase family AAA domain containing 2)
- HM13 (histocompatibility minor 13)
- CCDC167 (coiled-coil domain containing 167)
- JAM3 (junctional adhesion molecule 3)

Lower abundance (100):
- GTF2F2 (general transcription factor IIF subunit 2)
- SLC29A1 (solute carrier family 29 member 1 (Augustine blood group))
- SYMPK (symplekin scaffold protein)
- SAP30 (Sin3A associated protein 30)
- ARMC1 (armadillo repeat containing 1)
- PSMA2 (proteasome 20S subunit alpha 2)
- PHLDB1 (pleckstrin homology like domain family B member 1)
- DDX41 (DEAD-box helicase 41)
- NXF1 (nuclear RNA export factor 1)
- USP24 (ubiquitin specific peptidase 24)
- TOP1 (DNA topoisomerase I)
- POLDIP3 (DNA polymerase delta interacting protein 3)
- SRSF4 (serine and arginine rich splicing factor 4)
- SF3A1 (splicing factor 3a subunit 1)
- NPLOC4 (NPL4 homolog, ubiquitin recognition factor)
- EIF6 (eukaryotic translation initiation factor 6)
- SF3A3 (splicing factor 3a subunit 3)
- PTBP2 (polypyrimidine tract binding protein 2)
- CPOX (coproporphyrinogen oxidase)
- YWHAE (tyrosine 3-monooxygenase/tryptophan 5-monooxygenase activation protein epsilon)
- GMEB2 (glucocorticoid modulatory element binding protein 2)
- SNRPD2 (small nuclear ribonucleoprotein D2 polypeptide)
- HLTF (helicase like transcription factor)
- TRIP13 (thyroid hormone receptor interactor 13)
- NOC3L (NOC3 like DNA replication regulator)
- CTNNBL1 (catenin beta like 1)
- WDR36 (WD repeat domain 36)
- XRCC6 (X-ray repair cross complementing 6)
- UBR4 (ubiquitin protein ligase E3 component n-recognin 4)
- UCP1 (uncoupling protein 1)
- FILIP1L (filamin A interacting protein 1 like)
- MSK32
- MED6 (mediator complex subunit 6)
- LYPLA1 (lysophospholipase 1)
- AFG2A (AAA ATPase AFG2A)
- EIF4A1 (eukaryotic translation initiation factor 4A1)
- EXOSC8 (exosome component 8)
- PRPF6 (pre-mRNA processing factor 6)
- PPP1R8 (protein phosphatase 1 regulatory subunit 8)
- SRSF11 (serine and arginine rich splicing factor 11)
- LARP1 (La ribonucleoprotein 1, translational regulator)
- FTO (FTO alpha-ketoglutarate dependent dioxygenase)
- KRI1 (KRI1 homolog)
- COPS2 (COP9 signalosome subunit 2)
- EIF2B3 (eukaryotic translation initiation factor 2B subunit gamma)
- WBP11 (WW domain binding protein 11)
- HNRNPF (heterogeneous nuclear ribonucleoprotein F)
- PPIL3 (peptidylprolyl isomerase like 3)
- DRG1 (developmentally regulated GTP binding protein 1)
- YWHAB (tyrosine 3-monooxygenase/tryptophan 5-monooxygenase activation protein beta)
- RPL38 (ribosomal protein L38)
- CD44 (CD44 molecule (IN blood group))
- KHDRBS1 (KH RNA binding domain containing, signal transduction associated 1)
- NASP (nuclear autoantigenic sperm protein)
- HNRNPK (heterogeneous nuclear ribonucleoprotein K)
- TRIP12 (thyroid hormone receptor interactor 12)
- GATAD2A (GATA zinc finger domain containing 2A)
- SNRPC (small nuclear ribonucleoprotein polypeptide C)
- NIFK (nucleolar protein interacting with the FHA domain of MKI67)
- RBBP4 (RB binding protein 4, chromatin remodeling factor)
- NACC1 (nucleus accumbens associated 1)
- PPIH (peptidylprolyl isomerase H)
- GTF2B (general transcription factor IIB)
- PFKP (phosphofructokinase, platelet)
- NES (nestin)
- SNRPA1 (small nuclear ribonucleoprotein polypeptide A')
- FXN (frataxin)
- ERCC6 (ERCC excision repair 6, chromatin remodeling factor)
- RNASEH2B (ribonuclease H2 subunit B)
- LRRC40 (leucine rich repeat containing 40)
- MAD1L1 (mitotic arrest deficient 1 like 1)
- UTP20 (UTP20 small subunit processome component)
- SSBP2 (single stranded DNA binding protein 2)
- YBX1 (Y-box binding protein 1)
- TTC9C (tetratricopeptide repeat domain 9C)
- LSM12 (LSM12 homolog)
- AKR1A1 (aldo-keto reductase family 1 member A1)
- SF3B2 (splicing factor 3b subunit 2)
- C11orf98 (chromosome 11 open reading frame 98)
- CAPRIN1 (cell cycle associated protein 1)
- NIP7 (nucleolar pre-rRNA processing protein NIP7)
- NLE1 (notchless homolog 1)
- KPNB1 (karyopherin subunit beta 1)
- EWSR1 (EWS RNA binding protein 1)
- ENO3 (enolase 3)
- NFIB (nuclear factor I B)
- COQ8B (coenzyme Q8B)
- LOC646034
- RPL21 (ribosomal protein L21)
- AAK1 (AP2 associated kinase 1)
- SDAD1 (SDA1 domain containing 1)
- MYO7A (myosin VIIA)
- BRCA2 (BRCA2 DNA repair associated)
- THOC7 (THO complex subunit 7)
- CSNK2B (casein kinase 2 beta)
- ATXN2 (ataxin 2)
- LDHB (lactate dehydrogenase B)
- ZGPAT (zinc finger CCCH-type and G-patch domain containing)
- MYO1E (myosin IE)
- IPO9 (importin 9)

Link: https://cellmodelpassports.sanger.ac.uk/passports/SIDM01002
